snRNA (adenine-N6)-methylation (GO:0120049)
Homo sapiens, miEAA, GO Annotations indirect mature

microRNAs (25):
hsa-miR-1178-3p, hsa-miR-1260a, hsa-miR-1260b, hsa-miR-188-3p, hsa-miR-193b-3p, hsa-miR-197-3p, hsa-miR-26b-5p, hsa-miR-3119, hsa-miR-3156-3p, hsa-miR-3167, hsa-miR-329-3p, hsa-miR-362-3p, hsa-miR-3692-3p, hsa-miR-3941, hsa-miR-423-3p, hsa-miR-4436b-5p, hsa-miR-4643, hsa-miR-587, hsa-miR-603, hsa-miR-627-3p, hsa-miR-6509-3p, hsa-miR-6777-3p, hsa-miR-8485, hsa-miR-876-5p, hsa-miR-92a-3p
